Disease: orofaciodigital syndrome V
Species: Homo sapiens
Database: GenCC gene-disease validity submissions
Identifier: MONDO:0008267

Genes (1):
- DDX59 (DEAD-box helicase 59): strong (autosomal recessive, Labcorp Genetics (formerly Invitae)) PMID:202638 PMID:282862; supportive (autosomal recessive, Orphanet) PMID:23972372; strong (autosomal recessive, G2P) PMID:23972372; strong (autosomal recessive, PanelApp Australia) PMID:23972372 PMID:28711741
